Organism: Mus musculus
Source: Mouse Genome Informatics, Mammalian Phenotype annotations of single-gene genotypes

Genes whose perturbation gives this phenotype (1):
- Ets1 (Ets proto-oncogene 1, transcription factor): Ets1<tm1.1Dds>/Ets1<tm1.1Dds> PMID:17339335

Phenotype: abnormal thymus subcapsular epithelium morphology
any structural anomaly of the epithelial cells lining the capsule and trabeculae of the thymus
Identifier: MP:0002369
Synonyms: abnormal subcapsular epithelium of the thymus morphology
Parent terms: is a abnormal thymus epithelium morphology
